Organism: Arabidopsis thaliana
Source: Plant Cistrome DAP-seq (O'Malley et al. 2016)
Assay: DAP-seq on native, methylated leaf genomic DNA
Peaks: 1439
Target rule: peak summit from 1,000 bp upstream to 200 bp downstream of the gene start

Genes with a peak near their start (515):
AAP8, ABCA2, ABCB15, ABCF5, ABCG43, ABO3, AGL31, AGO1, AGP7, AIG2L, ALPHA-SNAP2, APK2A, APRL6, APS2, APT1, ARI16, AT1G01320, AT1G02470, AT1G03710, AT1G03730, AT1G03810, AT1G04684, AT1G07270, AT1G07650, AT1G10000,
AT1G10310, AT1G10657, AT1G11710, AT1G12890, AT1G13930, AT1G14490, AT1G14500, AT1G14910, AT1G15045, AT1G17030, AT1G18320, AT1G18770, AT1G18773, AT1G18990, AT1G19880, AT1G19930, AT1G20310, AT1G20430, AT1G21080, AT1G21400, AT1G21530, AT1G22170, AT1G22882, AT1G26970, AT1G27930,
AT1G28240, AT1G28510, AT1G29951, AT1G29952, AT1G30475, AT1G31250, AT1G33420, AT1G33880, AT1G34470, AT1G34570, AT1G42440, AT1G44770, AT1G44780, AT1G47765, AT1G48010, AT1G48530, AT1G48540, AT1G49245, AT1G50930, AT1G51120, AT1G52700, AT1G53340, AT1G53345, AT1G53400, AT1G53860,
AT1G54385, AT1G54520, AT1G54730, AT1G56700, AT1G58007, AT1G58460, AT1G59880, AT1G59885, AT1G60630, AT1G62050, AT1G62420, AT1G66930, AT1G68330, AT1G69840, AT1G71080, AT1G71090, AT1G73066, AT1G73200, AT1G73550, AT1G74929, AT1G75370, AT1G76940, AT1G77790, AT1G77800, AT1G78895,
AT1G80440, AT1G80831, AT2G01010, AT2G01023, AT2G02835, AT2G02840, AT2G03350, AT2G03370, AT2G03380, AT2G07687, AT2G08986, AT2G11462, AT2G13450, AT2G16530, AT2G17150, AT2G17160, AT2G19146, AT2G21160, AT2G22620, AT2G22802, AT2G22820, AT2G24300, AT2G24350, AT2G24800, AT2G24810,
AT2G26800, AT2G27228, AT2G27900, AT2G28120, AT2G28870, AT2G30560, AT2G31740, AT2G31940, AT2G32415, AT2G35155, AT2G35200, AT2G35859, AT2G37140, AT2G37600, AT2G38570, AT2G39920, AT2G40120, AT2G41920, AT2G41930, AT2G42460, AT2G42955, AT2G43620, AT2G43630, AT2G43930, AT2G45120,
AT2G46580, AT2G46662, AT3G02832, AT3G04040, AT3G04860, AT3G06870, AT3G10120, AT3G11210, AT3G14140, AT3G14160, AT3G14430, AT3G17120, AT3G18670, AT3G19100, AT3G21670, AT3G21690, AT3G22142, AT3G23633, AT3G25590, AT3G25640, AT3G25670, AT3G27320, AT3G29180, AT3G32036, AT3G41761,
AT3G41979, AT3G42380, AT3G45900, AT3G46668, AT3G47080, AT3G47800, AT3G49051, AT3G49551, AT3G49770, AT3G50800, AT3G50880, AT3G51220, AT3G52390, AT3G54440, AT3G55230, AT3G56760, AT3G57980, AT3G59210, AT3G59765, AT3G59940, AT3G61560, AT3G61678, AT3G63003, AT3G63006, AT3G63210,
AT4G00165, AT4G00893, AT4G00895, AT4G01355, AT4G01580, AT4G02140, AT4G02160, AT4G02540, AT4G05470, AT4G09630, AT4G11350, AT4G11400, AT4G11690, AT4G11990, AT4G12617, AT4G14360, AT4G14780, AT4G15160, AT4G15755, AT4G15930, AT4G16380, AT4G16444, AT4G18680, AT4G18690, AT4G19645,
AT4G19650, AT4G19670, AT4G20840, AT4G20860, AT4G21970, AT4G23432, AT4G24110, AT4G24730, AT4G27660, AT4G28030, AT4G28380, AT4G29100, AT4G32920, AT4G33160, AT4G33440, AT4G33490, AT4G33740, AT4G33800, AT4G33830, AT4G35070, AT4G35837, AT4G35980, AT4G36000, AT4G36460, AT4G37100,
AT4G37240, AT4G38810, AT4G39360, AT5G01910, AT5G02815, AT5G03220, AT5G03230, AT5G05110, AT5G06130, AT5G07580, AT5G09630, AT5G10340, AT5G10580, AT5G11350, AT5G13210, AT5G13240, AT5G14890, AT5G15581, AT5G16235, AT5G16240, AT5G17795, AT5G20120, AT5G20560, AT5G20640, AT5G22540,
AT5G22545, AT5G22720, AT5G23920, AT5G24390, AT5G25102, AT5G35405, AT5G35735, AT5G36960, AT5G37590, AT5G37740, AT5G38005, AT5G38550, AT5G38570, AT5G39940, AT5G40540, AT5G40847, AT5G42320, AT5G42720, AT5G42830, AT5G43390, AT5G43560, AT5G44345, AT5G46871, AT5G46900, AT5G46920,
AT5G47610, AT5G47635, AT5G49470, AT5G52750, AT5G52815, AT5G52820, AT5G52840, AT5G55410, AT5G55570, AT5G56369, AT5G56790, AT5G57123, AT5G57460, AT5G57820, AT5G57890, AT5G59060, AT5G59070, AT5G59732, AT5G60430, AT5G61280, AT5G61670, AT5G62360, AT5G62440, AT5G62460, AT5G65445,
AT5G65590, AT5G65615, AT5G65620, ATG12A, ATPI4K ALPHA, BAG3, BAK1, BAM1, BEN1, BGAL14, BGLU25, BLH8, BRG3, C2, CAD1, CAMBP25, CHC1, CHR4, CINV2, CIPK13, CIPK18, CIPK8, CLPS5, CLV1, CRF2,
CRK2, CRK23, CRK3, CRS1, CS26, CSD3, CSLA07, CTR1, CYCT1;4, CYP702A3, CYP705A21, CYP705A5, CYP707A4, CYP71B4, CYP71B7, CYP72C1, CYP87A2, CYP94B3, CYSD2, D6PKL2, DRT111, EBP, EIL2, EMB2083, emb2742,
ERF10, ERL1, ERO2, ERS, Erv1, FBA4, FEY, FLA15, FRO8, GA20OX2, GAUT13, GC1, GIP1, GLIP6, GLTP2, GRP3S, GSTU23, GUT2, HAM2, HAOX2, HB18, HIK, HOL2, HST, IAA9,
IAMT1, IDD1, IQD24, IQD27, IRT2, ISA1, KAN3, KCO2, KLCR3, LAS1, LCR44, LCR48, LEA18, LHW, LOX5, LUP5, MBD13, MEE44, MES7, MGH3, MIR398a, MIR404, MKP1, MPS1, MTM1,
MYB27, MYB36, MYB79, MYC2, NAC014, NAC047, NAC049, NAC077, NAC101, NADK3, NDA2, NEK1, NET4A, NF-YB2, NGA2, NHL3, NRAMP1, NRP1, NTMC2T6.1, OBE2, OMT1, OPS, ORA47, OWL1, OZF2,
P4H5, P58IPK, PAP9, PES2, PIL2, PME1, PPOX, PPR596, PRAF1, PUM12, PUX1, PYL2, RAP2.1, RbcX2, RCN1, RD2, RHD1, RHS8, RLK4, RLP29, RLP57, RPL34, RPT2, RTFL13, SAL2,
SAP130b, SCL3, SCPL19, SIRANBP, SOFL1, SPL9, SPR1, SSP4, ST4B, SULTR1;1, SUVH5, SVP, SWEET6, SWEET7, SYP111, TAA1, TADA, TET3, TPR6, TPS14, TRI, UBP17, UGT71C1, UGT74F2, UGT75B1,
UGT76D1, UGT76E12, UGT85A1, UMAMIT33, UMAMIT6, UMAMIT8, UPM1, UTR2, VHA-A, VIP2, WAK1, WRKY9, XF1, XRCC3, YAB3

Regulon: IDD11 binding targets
Family: C2H2
Product: indeterminate(ID)-domain 11
GEO sample: GSM1925238
